MP:0009402 decreased skeletal muscle fiber diameter
Mus musculus, Enrichr library MGI Mammalian Phenotype 2017

Set type: genes associated with a phenotype

Genes (29):
Fzd4, Trim72, Dmpk, Dock1, Dmd, Usp19, Ski, Slc6a6, Pax7, Bub1b, Selenon, Plec, Dusp1, Col25a1, Fbn2, Rps6kb1, Col13a1, Ppp3cb, Lmna, Dnm2, Tcap, Tnnt1, Cth, Lamc1, Barx2,
Fhl1, Ryr1, Trim32, Capn3
